# amphetamine abuse

Organism: Drosophila melanogaster
Source: Alliance of Genome Resources disease annotations
Evidence codes: IEA electronic annotation

A substance abuse that involves the recurring use of amphetamines despite negative consequences.

Associated genes (21):
- Akt (Akt kinase): implicated via orthology, IEA based on AKT1 (Hsa)
- Ask1 (Apoptotic signal-regulating kinase 1): implicated via orthology, IEA based on nsy-1 (Cel)
- Cat (Catalase): marker via orthology, IEA based on Cat (Rno)
- CatB (Catalase B): marker via orthology, IEA based on Cat (Rno)
- CG12069 (uncharacterized protein): marker via orthology, IEA based on Prkaca (Rno)
- CG8916 (uncharacterized protein): implicated via orthology, IEA based on GABRG2 (Hsa)
- CrebB (Cyclic-AMP response element binding protein B): marker via orthology, IEA based on Creb1 (Rno)
- DAT (Dopamine transporter): implicated via orthology, IEA based on dat-1 (Cel)
- GABA-B-R1 (metabotropic GABA-B receptor subtype 1): implicated via orthology, IEA based on GABBR1 (Hsa)
- Gad1 (Glutamic acid decarboxylase 1): implicated via orthology, IEA based on GAD1 (Hsa), GAD2 (Hsa)
- glob1 (globin 1): marker via orthology, IEA based on MB (Hsa)
- GluRIA (Glutamate receptor IA): marker via orthology, IEA based on Gria1 (Rno) | implicated via orthology, IEA based on Gria2 (Rno)
- GluRIB (Glutamate receptor IB): marker via orthology, IEA based on Gria1 (Rno) | implicated via orthology, IEA based on Gria2 (Rno)
- kay (kayak): marker via orthology, IEA based on Fos (Rno)
- NPFR (Neuropeptide F receptor): implicated via orthology, IEA based on NPY1R (Hsa)
- Pka-C1 (Protein kinase, cAMP-dependent, catalytic subunit 1): marker via orthology, IEA based on Prkaca (Rno)
- Pka-C2 (Protein kinase, cAMP-dependent, catalytic subunit 2): marker via orthology, IEA based on Prkaca (Rno)
- ple (pale): implicated via orthology, IEA based on cat-2 (Cel)
- sNPF-R (short neuropeptide F receptor): implicated via orthology, IEA based on NPY1R (Hsa)
- TrpA1 (Transient receptor potential cation channel A1): implicated via orthology, IEA based on Trpa1 (Rno)
- Vmat (Vesicular monoamine transporter): implicated via orthology, IEA based on cat-1 (Cel)

Identifier: DOID:670
Synonyms: amphetamine-related disorder; amphetamine-related disorders; amphetamine use disorder
Parent terms: is a substance abuse
